CXXC1 (CXXC finger protein 1)
Homo sapiens, TransmiR v3, ChIP-seq

Level 1: binding at a predicted promoter (238):
hsa-mir-643, hsa-mir-5584, hsa-mir-10399, hsa-mir-612, hsa-mir-24-1, hsa-mir-12127, hsa-mir-616, hsa-mir-6839, hsa-mir-4478, hsa-mir-6129, hsa-mir-4767, hsa-mir-3913-2, hsa-mir-4698, hsa-mir-12115, hsa-mir-146b, hsa-mir-6782, hsa-mir-10394, hsa-mir-6132, hsa-mir-3679, hsa-mir-16-2, hsa-mir-548au, hsa-mir-1225, hsa-mir-23a, hsa-mir-1976, hsa-mir-6090,
hsa-mir-3176, hsa-mir-190a, hsa-mir-197, hsa-mir-4520-2, hsa-mir-3180-1, hsa-mir-4464, hsa-mir-21, hsa-mir-6736, hsa-mir-24-2, hsa-mir-3678, hsa-mir-12130, hsa-mir-12133, hsa-mir-12135, hsa-mir-3714, hsa-mir-128-2, hsa-mir-8057, hsa-mir-3124, hsa-mir-320b-1, hsa-mir-1286, hsa-mir-6829, hsa-mir-142, hsa-mir-12136, hsa-mir-7845, hsa-mir-1538, hsa-mir-16-1,
hsa-mir-3198-2, hsa-mir-4742, hsa-mir-193b, hsa-mir-4641, hsa-mir-1302-10, hsa-mir-6880, hsa-mir-12132, hsa-mir-4322, hsa-mir-301b, hsa-mir-5194, hsa-mir-11401, hsa-mir-6516, hsa-mir-1843, hsa-mir-4712, hsa-mir-4794, hsa-mir-4683, hsa-mir-942, hsa-mir-6800, hsa-mir-5188, hsa-mir-6081, hsa-mir-3908, hsa-mir-617, hsa-mir-1179, hsa-mir-4673, hsa-mir-601,
hsa-mir-4503, hsa-mir-6833, hsa-mir-3126, hsa-mir-1301, hsa-mir-760, hsa-mir-15a, hsa-mir-10400, hsa-mir-7150, hsa-mir-101-1, hsa-mir-7108, hsa-mir-6779, hsa-mir-3648-2, hsa-mir-4477a, hsa-mir-3919, hsa-mir-5087, hsa-mir-23b, hsa-mir-3661, hsa-mir-4660, hsa-mir-7854, hsa-mir-4688, hsa-mir-5696, hsa-mir-1182, hsa-mir-26b, hsa-mir-10522, hsa-mir-3975,
hsa-mir-12129, hsa-mir-3188, hsa-mir-661, hsa-mir-604, hsa-mir-6077, hsa-mir-4728, hsa-mir-6511a-2, hsa-mir-4296, hsa-mir-6529, hsa-mir-1302-2, hsa-mir-1273h, hsa-mir-10397, hsa-mir-10396a, hsa-mir-4505, hsa-mir-6859-2, hsa-mir-9-2, hsa-mir-9903, hsa-mir-3191, hsa-mir-4669, hsa-mir-10393, hsa-mir-7978, hsa-mir-129-2, hsa-mir-3170, hsa-mir-3943, hsa-mir-6504,
hsa-mir-3649, hsa-mir-564, hsa-mir-4466, hsa-mir-4514, hsa-mir-3135a, hsa-mir-4674, hsa-mir-1910, hsa-mir-629, hsa-mir-3174, hsa-mir-1256, hsa-mir-3184, hsa-mir-10523, hsa-mir-4754, hsa-mir-6763, hsa-mir-27a, hsa-mir-670, hsa-mir-568, hsa-mir-5587, hsa-mir-4522, hsa-mir-1302-9, hsa-mir-7705, hsa-mir-6773, hsa-mir-10392, hsa-mir-27b, hsa-mir-6505,
hsa-mir-4672, hsa-mir-4774, hsa-mir-3671, hsa-mir-4638, hsa-mir-339, hsa-mir-3180-3, hsa-mir-6770-2, hsa-mir-4757, hsa-mir-652, hsa-mir-8076, hsa-mir-3134, hsa-mir-613, hsa-mir-5004, hsa-mir-10395, hsa-mir-634, hsa-mir-3665, hsa-mir-676, hsa-mir-10398, hsa-mir-3161, hsa-mir-3921, hsa-mir-3143, hsa-mir-4667, hsa-mir-5692c-2, hsa-mir-5682, hsa-mir-3202-1,
hsa-mir-7112, hsa-mir-6796, hsa-mir-2355, hsa-mir-12114, hsa-mir-6073, hsa-mir-4530, hsa-mir-5703, hsa-mir-4797, hsa-mir-4479, hsa-mir-378i, hsa-mir-582, hsa-mir-3913-1, hsa-mir-3613, hsa-mir-12122, hsa-mir-548v, hsa-mir-563, hsa-mir-7-2, hsa-mir-4446, hsa-mir-618, hsa-mir-3190, hsa-mir-7114, hsa-mir-2277, hsa-mir-1234, hsa-mir-3180-5, hsa-mir-7846,
hsa-mir-1271, hsa-mir-130b, hsa-mir-8075, hsa-mir-6075, hsa-mir-938, hsa-mir-1249, hsa-mir-4746, hsa-mir-219a-1, hsa-mir-12119, hsa-mir-6089-1, hsa-mir-5787, hsa-mir-639, hsa-mir-651, hsa-mir-4476, hsa-mir-3978, hsa-mir-15b, hsa-mir-4540, hsa-mir-1282, hsa-mir-6717, hsa-mir-5684, hsa-mir-4800, hsa-mir-4678, hsa-mir-3605, hsa-mir-3180-2, hsa-mir-3650,
hsa-mir-6791, hsa-mir-1302-3, hsa-mir-548ak, hsa-mir-1184-1, hsa-mir-365a, hsa-mir-5693, hsa-mir-6886, hsa-mir-548f-3, hsa-mir-4442, hsa-mir-505, hsa-mir-2116, hsa-mir-4469, hsa-mir-4714

Level 2: binding at a promoter supported by high-throughput data (567):
hsa-let-7a-1, hsa-let-7d, hsa-let-7f-1, hsa-let-7f-2, hsa-let-7g, hsa-let-7i, hsa-mir-101-2, hsa-mir-103a-1, hsa-mir-103a-2, hsa-mir-106b, hsa-mir-107, hsa-mir-1178, hsa-mir-1180, hsa-mir-1181, hsa-mir-1183, hsa-mir-1200, hsa-mir-1226, hsa-mir-1227, hsa-mir-1229, hsa-mir-1233-1, hsa-mir-1233-2, hsa-mir-1236, hsa-mir-1237, hsa-mir-1238, hsa-mir-1244-1,
hsa-mir-1248, hsa-mir-1252, hsa-mir-1254-1, hsa-mir-1255a, hsa-mir-1255b-2, hsa-mir-1272, hsa-mir-1273c, hsa-mir-1273d, hsa-mir-1276, hsa-mir-1278, hsa-mir-128-1, hsa-mir-1281, hsa-mir-1284, hsa-mir-1285-1, hsa-mir-1287, hsa-mir-1288, hsa-mir-1289-1, hsa-mir-1290, hsa-mir-1291, hsa-mir-1292, hsa-mir-1294, hsa-mir-1296, hsa-mir-1302-11, hsa-mir-1302-4, hsa-mir-1302-5,
hsa-mir-1303, hsa-mir-1304, hsa-mir-1305, hsa-mir-1306, hsa-mir-1307, hsa-mir-1322, hsa-mir-1343, hsa-mir-146a, hsa-mir-151a, hsa-mir-1537, hsa-mir-1539, hsa-mir-155, hsa-mir-17, hsa-mir-1825, hsa-mir-186, hsa-mir-188, hsa-mir-18a, hsa-mir-1908, hsa-mir-1909, hsa-mir-191, hsa-mir-1914, hsa-mir-19a, hsa-mir-19b-1, hsa-mir-20a, hsa-mir-210,
hsa-mir-2110, hsa-mir-22, hsa-mir-2278, hsa-mir-2467, hsa-mir-25, hsa-mir-26a-2, hsa-mir-28, hsa-mir-2861, hsa-mir-2909, hsa-mir-29b-2, hsa-mir-29c, hsa-mir-301a, hsa-mir-3064, hsa-mir-30a, hsa-mir-30b, hsa-mir-30c-1, hsa-mir-30c-2, hsa-mir-30d, hsa-mir-30e, hsa-mir-3115, hsa-mir-3116-1, hsa-mir-3120, hsa-mir-3121, hsa-mir-3128, hsa-mir-3130-2,
hsa-mir-3133, hsa-mir-3136, hsa-mir-3137, hsa-mir-3138, hsa-mir-3139, hsa-mir-3140, hsa-mir-3142, hsa-mir-3146, hsa-mir-3150a, hsa-mir-3153, hsa-mir-3155a, hsa-mir-3157, hsa-mir-3158-1, hsa-mir-3160-1, hsa-mir-3162, hsa-mir-3163, hsa-mir-3164, hsa-mir-3165, hsa-mir-3173, hsa-mir-3177, hsa-mir-3179-1, hsa-mir-3179-4, hsa-mir-3181, hsa-mir-3183, hsa-mir-3192,
hsa-mir-3194, hsa-mir-3198-1, hsa-mir-3199-2, hsa-mir-32, hsa-mir-320a, hsa-mir-320b-2, hsa-mir-33a, hsa-mir-33b, hsa-mir-340, hsa-mir-345, hsa-mir-3607, hsa-mir-3609, hsa-mir-3610, hsa-mir-3611, hsa-mir-3614, hsa-mir-3615, hsa-mir-3618, hsa-mir-362, hsa-mir-3620, hsa-mir-3651, hsa-mir-3652, hsa-mir-3653, hsa-mir-3654, hsa-mir-3655, hsa-mir-3656,
hsa-mir-3657, hsa-mir-3658, hsa-mir-3662, hsa-mir-3666, hsa-mir-3677, hsa-mir-3680-1, hsa-mir-3680-2, hsa-mir-3684, hsa-mir-3688-2, hsa-mir-3691, hsa-mir-3692, hsa-mir-378a, hsa-mir-378d-2, hsa-mir-378e, hsa-mir-3909, hsa-mir-3912, hsa-mir-3917, hsa-mir-3922, hsa-mir-3926-1, hsa-mir-3936, hsa-mir-3939, hsa-mir-3940, hsa-mir-3941, hsa-mir-3942, hsa-mir-3944,
hsa-mir-3960, hsa-mir-423, hsa-mir-425, hsa-mir-4258, hsa-mir-4263, hsa-mir-4285, hsa-mir-4292, hsa-mir-4295, hsa-mir-4308, hsa-mir-4312, hsa-mir-4315-1, hsa-mir-4315-2, hsa-mir-4317, hsa-mir-4326, hsa-mir-4422, hsa-mir-4434, hsa-mir-4438, hsa-mir-4439, hsa-mir-4440, hsa-mir-4441, hsa-mir-4444-1, hsa-mir-4448, hsa-mir-4449, hsa-mir-4453, hsa-mir-4458,
hsa-mir-4459, hsa-mir-4467, hsa-mir-4470, hsa-mir-4473, hsa-mir-4474, hsa-mir-4480, hsa-mir-4482, hsa-mir-4485, hsa-mir-4498, hsa-mir-4499, hsa-mir-4504, hsa-mir-4511, hsa-mir-4512, hsa-mir-4515, hsa-mir-4517, hsa-mir-4523, hsa-mir-4525, hsa-mir-4526, hsa-mir-4534, hsa-mir-454, hsa-mir-4632, hsa-mir-4633, hsa-mir-4635, hsa-mir-4637, hsa-mir-4639,
hsa-mir-4642, hsa-mir-4644, hsa-mir-4646, hsa-mir-4647, hsa-mir-4651, hsa-mir-4653, hsa-mir-4654, hsa-mir-4655, hsa-mir-4657, hsa-mir-4658, hsa-mir-4659a, hsa-mir-4663, hsa-mir-4665, hsa-mir-4668, hsa-mir-4676, hsa-mir-4677, hsa-mir-4680, hsa-mir-4681, hsa-mir-4685, hsa-mir-4687, hsa-mir-4690, hsa-mir-4691, hsa-mir-4695, hsa-mir-4700, hsa-mir-4701,
hsa-mir-4706, hsa-mir-4707, hsa-mir-4709, hsa-mir-4720, hsa-mir-4721, hsa-mir-4722, hsa-mir-4723, hsa-mir-4727, hsa-mir-4729, hsa-mir-4730, hsa-mir-4733, hsa-mir-4738, hsa-mir-4741, hsa-mir-4744, hsa-mir-4745, hsa-mir-4747, hsa-mir-4748, hsa-mir-4749, hsa-mir-4750, hsa-mir-4751, hsa-mir-4753, hsa-mir-4755, hsa-mir-4761, hsa-mir-4762, hsa-mir-4765,
hsa-mir-4766, hsa-mir-4771-2, hsa-mir-4775, hsa-mir-4777, hsa-mir-4779, hsa-mir-4781, hsa-mir-4782, hsa-mir-4784, hsa-mir-4785, hsa-mir-4786, hsa-mir-4793, hsa-mir-4795, hsa-mir-4796, hsa-mir-4799, hsa-mir-4804, hsa-mir-484, hsa-mir-486-1, hsa-mir-491, hsa-mir-4999, hsa-mir-499a, hsa-mir-5000, hsa-mir-5001, hsa-mir-5003, hsa-mir-5006, hsa-mir-5009,
hsa-mir-500a, hsa-mir-500b, hsa-mir-501, hsa-mir-502, hsa-mir-5047, hsa-mir-5088, hsa-mir-5089, hsa-mir-5090, hsa-mir-5091, hsa-mir-5094, hsa-mir-5096, hsa-mir-5187, hsa-mir-5190, hsa-mir-5192, hsa-mir-532, hsa-mir-544b, hsa-mir-548a-3, hsa-mir-548aa-2, hsa-mir-548ac, hsa-mir-548al, hsa-mir-548ar, hsa-mir-548aw, hsa-mir-548c, hsa-mir-548d-1, hsa-mir-548e,
hsa-mir-548j, hsa-mir-548k, hsa-mir-548l, hsa-mir-548o-2, hsa-mir-548p, hsa-mir-548s, hsa-mir-548t, hsa-mir-550a-1, hsa-mir-550a-2, hsa-mir-550a-3, hsa-mir-551a, hsa-mir-551b, hsa-mir-553, hsa-mir-555, hsa-mir-556, hsa-mir-5579, hsa-mir-558, hsa-mir-5581, hsa-mir-5582, hsa-mir-5585, hsa-mir-5586, hsa-mir-562, hsa-mir-5687, hsa-mir-5688, hsa-mir-569,
hsa-mir-5690, hsa-mir-5697, hsa-mir-5706, hsa-mir-575, hsa-mir-576, hsa-mir-579, hsa-mir-580, hsa-mir-581, hsa-mir-583, hsa-mir-586, hsa-mir-588, hsa-mir-589, hsa-mir-590, hsa-mir-591, hsa-mir-593, hsa-mir-597, hsa-mir-600, hsa-mir-605, hsa-mir-607, hsa-mir-6070, hsa-mir-6079, hsa-mir-6084, hsa-mir-609, hsa-mir-611, hsa-mir-6124,
hsa-mir-6125, hsa-mir-620, hsa-mir-621, hsa-mir-623, hsa-mir-624, hsa-mir-625, hsa-mir-627, hsa-mir-628, hsa-mir-630, hsa-mir-632, hsa-mir-635, hsa-mir-636, hsa-mir-637, hsa-mir-638, hsa-mir-640, hsa-mir-641, hsa-mir-644a, hsa-mir-647, hsa-mir-648, hsa-mir-6501, hsa-mir-6502, hsa-mir-6506, hsa-mir-6508, hsa-mir-6509, hsa-mir-6511a-1,
hsa-mir-6511b-1, hsa-mir-6512, hsa-mir-6514, hsa-mir-6515, hsa-mir-658, hsa-mir-659, hsa-mir-660, hsa-mir-664a, hsa-mir-664b, hsa-mir-671, hsa-mir-6719, hsa-mir-6721, hsa-mir-6726, hsa-mir-6727, hsa-mir-6728, hsa-mir-6729, hsa-mir-6732, hsa-mir-6734, hsa-mir-6735, hsa-mir-6738, hsa-mir-6739, hsa-mir-6740, hsa-mir-6741, hsa-mir-6742, hsa-mir-6743,
hsa-mir-6745, hsa-mir-6746, hsa-mir-6747, hsa-mir-6748, hsa-mir-6749, hsa-mir-6750, hsa-mir-6751, hsa-mir-6752, hsa-mir-6755, hsa-mir-6758, hsa-mir-6759, hsa-mir-6762, hsa-mir-6764, hsa-mir-6766, hsa-mir-6767, hsa-mir-6768, hsa-mir-6769a, hsa-mir-6770-1, hsa-mir-6770-3, hsa-mir-6774, hsa-mir-6775, hsa-mir-6776, hsa-mir-6777, hsa-mir-6778, hsa-mir-6780a,
hsa-mir-6780b, hsa-mir-6781, hsa-mir-6783, hsa-mir-6784, hsa-mir-6786, hsa-mir-6787, hsa-mir-6789, hsa-mir-6790, hsa-mir-6793, hsa-mir-6797, hsa-mir-6798, hsa-mir-6799, hsa-mir-6801, hsa-mir-6802, hsa-mir-6803, hsa-mir-6804, hsa-mir-6806, hsa-mir-6807, hsa-mir-6808, hsa-mir-6810, hsa-mir-6812, hsa-mir-6816, hsa-mir-6818, hsa-mir-6819, hsa-mir-6820,
hsa-mir-6821, hsa-mir-6822, hsa-mir-6824, hsa-mir-6825, hsa-mir-6831, hsa-mir-6832, hsa-mir-6835, hsa-mir-6836, hsa-mir-6837, hsa-mir-6840, hsa-mir-6842, hsa-mir-6844, hsa-mir-6847, hsa-mir-6848, hsa-mir-6849, hsa-mir-6850, hsa-mir-6851, hsa-mir-6852, hsa-mir-6853, hsa-mir-6854, hsa-mir-6855, hsa-mir-6856, hsa-mir-6857, hsa-mir-6859-1, hsa-mir-6859-3,
hsa-mir-6861, hsa-mir-6862-1, hsa-mir-6862-2, hsa-mir-6864, hsa-mir-6865, hsa-mir-6866, hsa-mir-6868, hsa-mir-6869, hsa-mir-6871, hsa-mir-6874, hsa-mir-6876, hsa-mir-6877, hsa-mir-6878, hsa-mir-6879, hsa-mir-6881, hsa-mir-6882, hsa-mir-6883, hsa-mir-6885, hsa-mir-6888, hsa-mir-6889, hsa-mir-6891, hsa-mir-6892, hsa-mir-6893, hsa-mir-6894, hsa-mir-6895,
hsa-mir-7-1, hsa-mir-708, hsa-mir-7106, hsa-mir-7107, hsa-mir-7109, hsa-mir-7110, hsa-mir-7111, hsa-mir-7113, hsa-mir-7161, hsa-mir-744, hsa-mir-761, hsa-mir-762, hsa-mir-765, hsa-mir-766, hsa-mir-769, hsa-mir-7706, hsa-mir-7851, hsa-mir-7855, hsa-mir-7974, hsa-mir-7976, hsa-mir-8055, hsa-mir-8064, hsa-mir-8066, hsa-mir-8072, hsa-mir-8086,
hsa-mir-877, hsa-mir-921, hsa-mir-922, hsa-mir-92a-1, hsa-mir-93, hsa-mir-933, hsa-mir-937, hsa-mir-939, hsa-mir-940, hsa-mir-941-1, hsa-mir-941-2, hsa-mir-941-3, hsa-mir-941-4, hsa-mir-941-5, hsa-mir-943, hsa-mir-95, hsa-mir-98
